Organism: Caenorhabditis elegans
Source: Alliance of Genome Resources disease annotations
Evidence codes: IEA electronic annotation

Associated genes (1):
- fer-1 (C2 domain-containing protein;Sperm vesicle fusion protein fer-1): implicated via orthology, IEA based on DYSF (Hsa)

Disease: distal myopathy with anterior tibial onset
A distal myopathy that is characterized by onset at 14-28 years of age starting first in the anterior tibial muscles and involving both upper and lower proximal muscles that has material basis in homozygous mutation in the gene encoding dysferlin (DYSF) on chromosome 2p13.
Identifier: DOID:0111187
Synonyms: distal muscular dystrophy with anterior tibial onset; DMAT
Parent terms: is a autosomal recessive disease; is a distal myopathy
